# membrane bending

Organism: Xenopus tropicalis
Source: Gene Ontology annotations
Aspect: biological process
Evidence codes: IBA biological aspect of ancestor

A membrane organization process resulting in the bending of a membrane.

Genes annotated directly (1):
- ica1 (islet cell autoantigen 1): involved in, IBA

Identifier: GO:0097753
Parent terms: is a membrane organization
